Organism: Drosophila melanogaster
Source: Alliance of Genome Resources curated wild-type expression

Genes expressed here (120):
- NimC1 (Nimrod C1): (larval stage, immunohistochemistry) PMID:17363253; (third instar larval stage, immunohistochemistry) PMID:25779703; 1 more
- Nplp2 (Neuropeptide-like precursor 2): (embryonic stage 14, RNA in situ); (embryonic stage 15, RNA in situ); 2 more
- prc (pericardin): (embryonic stage 14, RNA in situ); (embryonic stage 16, RNA in situ); 2 more
- Tep2 (Thioester-containing protein 2): (larval stage, RNA in situ) PMID:21063077
- MFS15 (Major Facilitator Superfamily Transporter 15): (embryonic stage 14, RNA in situ); (embryonic stage 13, RNA in situ); 2 more
- pall (pallbearer): (embryonic stage, RNA in situ) PMID:17936033
- Gtpx (Glutathione peroxidase homolog with thioredoxin peroxidase activity): (embryonic stage 10, RNA in situ) PMID:12715897; (embryonic stage 11, RNA in situ) PMID:12715897; 6 more
- Cyp310a1 (Cytochrome P450 310a1): (embryonic stage 15, RNA in situ); (embryonic stage 13, RNA in situ); 2 more
- CG5854 (uncharacterized protein): (embryonic stage 13, RNA in situ); (embryonic stage 14, RNA in situ); 2 more
- CG31337 (uncharacterized protein): (embryonic stage 13, RNA in situ); (embryonic stage 15, RNA in situ); 2 more
- Mvl (Malvolio): (adult stage, in situ reporter) PMID:7621816; (pupal stage, in situ reporter) PMID:7621816
- Cortactin (cortactin): (embryonic stage 15, RNA in situ); (embryonic stage 16, RNA in situ); 2 more
- CG9171 (uncharacterized protein): (embryonic stage 15, RNA in situ); (embryonic stage 13, RNA in situ); 2 more
- l(3)mbn (lethal (3) malignant blood neoplasm): (larval stage, northern) PMID:8174791
- Fkbp14 (FK506-binding protein 14): (embryonic stage 13, RNA in situ); (embryonic stage 14, RNA in situ); 2 more
- NimC4 (Nimrod C4): (embryonic stage 16, RNA in situ); (embryonic stage 14, RNA in situ); 3 more
- car (carnation): (embryonic stage 14, RNA in situ); (embryonic stage 16, RNA in situ); 2 more
- Col4a1 (Collagen type IV alpha 1): (embryonic stage 15, RNA in situ); (embryonic stage 17, in situ reporter) PMID:15561773; 12 more
- fat-spondin (fat-spondin): (embryonic stage 14, RNA in situ); (embryonic stage 16, RNA in situ); 2 more
- crq (croquemort): (embryonic stage 11, in situ reporter) PMID:19934223; (embryonic stage 17(iii), in situ reporter) PMID:19934223; 24 more
- CG11714 (uncharacterized protein): (embryonic stage 14, RNA in situ); (embryonic stage 16, RNA in situ); 2 more
- asrij (asrij): (larval stage, immunohistochemistry) PMID:22110713
- CG10413 (uncharacterized protein): (embryonic stage 14, RNA in situ); (embryonic stage 16, RNA in situ); 2 more
- Glt (Glutactin): (embryonic stage 15, RNA in situ); (embryonic stage 16, RNA in situ); 2 more
- CG14629 (uncharacterized protein): (embryonic stage 15, RNA in situ); (embryonic stage 13, RNA in situ); 2 more
- hb (hunchback): (embryonic stage 9, protein expression) PMID:11025227; (embryonic stage 7, protein expression) PMID:11025227; 1 more
- gcm (glial cells missing): (embryonic stage 13, in situ reporter) PMID:10603342; (embryonic stage, in situ reporter) PMID:10603355
- Vha68-2 (Vacuolar H[+] ATPase 68 kDa subunit 2): (embryonic stage 13, RNA in situ); (embryonic stage 16, RNA in situ); 2 more
- sn (singed): (embryonic stage 12, in situ reporter) PMID:19592575; (dorsal closure stage, in situ reporter) PMID:19592575; 9 more
- nemy (no extended memory): (embryonic stage 14, RNA in situ); (embryonic stage 16, RNA in situ); 2 more
- Fer2LCH (Ferritin 2 light chain homologue): (embryonic stage 13, RNA in situ); (embryonic stage 16, RNA in situ); 2 more
- CaBP1 (calcium-binding protein 1): (embryonic stage 14, RNA in situ); (embryonic stage 15, RNA in situ); 2 more
- CG8112 (uncharacterized protein): (embryonic stage 14, RNA in situ); (embryonic stage 15, RNA in situ); 2 more
- Lime (Linking immunity and metabolism): (embryonic stage 16, RNA in situ); (embryonic stage 13, RNA in situ); 2 more
- Haspin (haspin): (embryonic stage 14, RNA in situ); (embryonic stage 15, RNA in situ); 2 more
- ZnT63C (Zinc transporter 63C): (embryonic stage 13, RNA in situ); (embryonic stage 15, RNA in situ); 2 more
- CG9416 (uncharacterized protein): (embryonic stage 16, RNA in situ); (embryonic stage 13, RNA in situ); 2 more
- sgl (sugarless): (embryonic stage 15, RNA in situ); (embryonic stage 13, RNA in situ); 2 more
- CG1637 (uncharacterized protein): (embryonic stage 13, RNA in situ); (embryonic stage 16, RNA in situ); 2 more
- ytr (yantar): (wandering third instar larval stage, RNA in situ) PMID:15302597
- Xbp1 (X box binding protein-1): (embryonic stage 13, RNA in situ); (embryonic stage 15, RNA in situ); 2 more
- betaTub60D (beta-Tubulin at 60D): (embryonic stage 15, RNA in situ); (embryonic stage 16, RNA in situ); 2 more
- nAChRbeta3 (nicotinic Acetylcholine Receptor beta3): (embryonic stage 14, RNA in situ); (embryonic stage 16, RNA in situ); 2 more
- Rab8 (Rab8): (embryonic stage 14, RNA in situ); (embryonic stage 15, RNA in situ); 2 more
- Hexo2 (Hexosaminidase 2): (embryonic stage 15, RNA in situ); (embryonic stage 14, RNA in situ); 2 more
- ush (u-shaped): (embryonic stage 16, immunohistochemistry) PMID:11404479; (embryonic stage 13, immunohistochemistry) PMID:11404479; 4 more
- Prx6c (Peroxiredoxin 6c): (embryonic stage 14, RNA in situ); (embryonic stage 15, RNA in situ); 2 more
- spz (spatzle): (larval stage, immunohistochemistry) PMID:21203476
- eater (eater): (second instar larval stage, in situ reporter) PMID:21809435; (late third instar larval stage, in situ reporter) PMID:21809435; 4 more
- nAChRalpha2 (nicotinic Acetylcholine Receptor alpha2): (embryonic stage 14, RNA in situ); (embryonic stage 13, RNA in situ); 2 more
- Hml (Hemolectin): (prepupal stage P4(ii), in situ reporter) PMID:19482944; (wandering third instar larval stage, in situ reporter) PMID:19482944; 42 more
- Arf6 (ADP ribosylation factor 6): (embryonic stage 14, RNA in situ); (embryonic stage 16, RNA in situ); 2 more
- Tep3 (Thioester-containing protein 3): (larval stage, RNA in situ) PMID:21063077
- CG31431 (uncharacterized protein): (embryonic stage 14, RNA in situ); (embryonic stage 15, RNA in situ); 2 more
- CG5397 (uncharacterized protein): (embryonic stage 16, RNA in situ); (embryonic stage 13, RNA in situ); 2 more
- LanA (Laminin A): (embryonic stage 15, RNA in situ); (embryonic stage 14, RNA in situ); 2 more
- mrva (minerva): (embryonic stage 13, RNA in situ); (embryonic stage 14, RNA in situ); 2 more
- drpr (draper): (embryonic stage 12, RNA in situ) PMID:27212238; (embryonic stage 15, RNA in situ) PMID:27212238; 8 more
- Cyp9f3 (Cytochrome P450 9f3): (embryonic stage 15, RNA in situ); (embryonic stage 13, RNA in situ); 2 more
- Tep1 (Thioester-containing protein 1): (larval stage, in situ reporter) PMID:21063077; (larval stage, in situ reporter)
- crp (cropped): (third instar larval stage, RNA in situ) PMID:25888431; (larval stage, immunohistochemistry) PMID:25888431
- Picot (picot): (embryonic stage 13, RNA in situ); (embryonic stage 16, RNA in situ); 2 more
- heix (heixuedian): (embryonic stage 16, immunohistochemistry) PMID:25530181; (embryonic stage 13, immunohistochemistry) PMID:25530181; 5 more
- Men (Malic enzyme): (embryonic stage 16, RNA in situ); (embryonic stage 13, RNA in situ); 2 more
- skl (sickle): (embryonic stage, RNA in situ) PMID:11818064
- sel (seele): (embryonic stage 14, RNA in situ); (embryonic stage 13, RNA in situ); 2 more
- srp (serpent): (embryonic stage 16, in situ reporter) PMID:15239955; (embryonic stage 16, in situ reporter) PMID:16818452; 29 more
- Lsp1gamma (Larval serum protein 1 gamma): (embryonic stage 15, RNA in situ); (embryonic stage 14, RNA in situ); 2 more
- Past1 (Putative Achaete Scute Target 1): (embryonic stage 13, RNA in situ); (embryonic stage 14, RNA in situ); 2 more
- Kr (Kruppel): (embryonic stage 17, in situ reporter) PMID:10704882; (embryonic stage 16, in situ reporter) PMID:10704882
- Ugt50B3 (UDP-glycosyltransferase family 50 member B3): (embryonic stage 16, RNA in situ); (embryonic stage 14, RNA in situ); 2 more
- Ugt317A1 (UDP-glycosyltransferase family 317 member A1): (embryonic stage 13, RNA in situ); (embryonic stage 15, RNA in situ); 2 more
- cv-d (crossveinless d): (embryonic stage 14, RNA in situ); (embryonic stage 13, RNA in situ); 2 more
- vkg (viking): (embryonic stage 14, RNA in situ); (embryonic stage 13, RNA in situ); 2 more
- CG8289 (uncharacterized protein): (embryonic stage 14, RNA in situ); (embryonic stage 15, RNA in situ); 2 more
- Sec24CD (Secretory 24CD): (embryonic stage 16, RNA in situ); (embryonic stage 14, RNA in situ); 2 more
- Rab5 (Rab5): (embryonic stage 13, RNA in situ); (embryonic stage 15, RNA in situ); 2 more
- Snx1 (Sorting nexin 1): (embryonic stage 16, RNA in situ); (embryonic stage 14, RNA in situ); 2 more
- CG7943 (uncharacterized protein): (embryonic stage 14, RNA in situ); (embryonic stage 15, RNA in situ); 2 more
- Adgf-A (Adenosine deaminase-related growth factor A): (embryonic stage 16, RNA in situ); (embryonic stage 14, RNA in situ); 2 more
- CG15695 (uncharacterized protein): (embryonic stage 14, RNA in situ); (embryonic stage 16, RNA in situ); 2 more
- MsrA (Methionine sulfoxide reductase A): (embryonic stage 16, RNA in situ); (embryonic stage 14, RNA in situ); 2 more
- ERp60 (Endoplasmic reticulum p60): (embryonic stage 14, RNA in situ); (embryonic stage 15, RNA in situ); 2 more
- galectin (galectin): (larval stage, northern) PMID:11809773
- CG32486 (uncharacterized protein): (embryonic stage 15, RNA in situ); (embryonic stage 13, RNA in situ); 2 more
- CG10286 (uncharacterized protein): (embryonic stage 13, RNA in situ); (embryonic stage 14, RNA in situ); 2 more
- ClC-b (Chloride channel-b): (larval stage, in situ reporter) PMID:28579255
- CG18549 (uncharacterized protein): (embryonic stage 15, RNA in situ); (embryonic stage 16, RNA in situ); 2 more
- Pvr (PDGF- and VEGF-receptor related): (third instar larval stage, immunohistochemistry) PMID:12446570
- svr (silver): (embryonic stage 10, in situ reporter) PMID:14657024; (embryonic stage 9, in situ reporter) PMID:14657024; 9 more
- l(1)G0196 (lethal (1) G0196): (embryonic stage 16, RNA in situ); (embryonic stage 15, RNA in situ); 2 more
- dpr17 (defective proboscis extension response 17): (embryonic stage 16, RNA in situ); (embryonic stage 13, RNA in situ); 2 more
- Idgf6 (Imaginal disc growth factor 6): (embryonic stage 14, RNA in situ); (embryonic stage 13, RNA in situ); 2 more
- Sr-CI (Scavenger receptor class C, type I): (embryonic stage, transcript expression) PMID:7732030
- Tep4 (Thioester-containing protein 4): (larval stage, RNA in situ) PMID:21063077
- NtR (NtR): (embryonic stage 16, RNA in situ); (embryonic stage 14, RNA in situ); 2 more
- Pxn (Peroxidasin): (embryonic stage 13, immunohistochemistry) PMID:15561773; (embryonic stage 16, RNA in situ); 7 more
- CG9338 (uncharacterized protein): (embryonic stage 14, RNA in situ); (embryonic stage 15, RNA in situ); 2 more
- zfh1 (Zn finger homeodomain 1): (adult stage, immunohistochemistry) PMID:29629869
- cib (ciboulot): (embryonic stage 13, RNA in situ); (embryonic stage 15, RNA in situ); 2 more
- CG17752 (uncharacterized protein): (embryonic stage 14, RNA in situ); (embryonic stage 15, RNA in situ); 2 more
- Pepck1 (Phosphoenolpyruvate carboxykinase 1): (embryonic stage 13, RNA in situ); (embryonic stage 16, RNA in situ); 2 more
- GlcAT-P (Glucuronyltransferase P): (embryonic stage 14, RNA in situ); (embryonic stage 15, RNA in situ); 2 more
- cpb (capping protein beta): (embryonic stage 14, RNA in situ); (embryonic stage 15, RNA in situ); 2 more
- scf (supercoiling factor): (embryonic stage 15, RNA in situ); (embryonic stage 16, RNA in situ); 4 more
- P5cr-2 (Pyrroline-5-carboxylate reductase-like 2): (embryonic stage 13, RNA in situ); (embryonic stage 15, RNA in situ); 2 more
- CtsL1 (Cathepsin L1): (third instar larval stage, RNA in situ) PMID:7851441
- Mcr (Macroglobulin complement-related): (larval stage, RNA in situ) PMID:21063077
- CG4829 (uncharacterized protein): (embryonic stage 13, RNA in situ); (embryonic stage 15, RNA in situ); 2 more
- Nhe2 (Na[+]/H[+] hydrogen exchanger 2): (embryonic stage 13, RNA in situ); (embryonic stage 14, RNA in situ); 2 more
- Tsp2A (Tetraspanin 2A): (embryonic stage 13, RNA in situ); (embryonic stage 16, RNA in situ); 2 more
- ArgRS (Arginyl-tRNA synthetase): (embryonic stage 13, RNA in situ); (embryonic stage 15, RNA in situ); 2 more
- CG5958 (uncharacterized protein): (embryonic stage 14, RNA in situ); (embryonic stage 15, RNA in situ); 2 more
- shv (shriveled): (embryonic stage 13, RNA in situ); (embryonic stage 16, RNA in situ); 2 more
- CG1092 (uncharacterized protein): (embryonic stage 15, RNA in situ); (embryonic stage 13, RNA in situ); 2 more
- PH4alphaEFB (prolyl-4-hydroxylase-alpha EFB): (embryonic stage 15, RNA in situ); (embryonic stage 14, RNA in situ); 2 more
- phu (phurba tashi): (embryonic stage 14, RNA in situ); (embryonic stage 13, RNA in situ); 2 more
- CG5853 (uncharacterized protein): (embryonic stage 13, RNA in situ); (embryonic stage 14, RNA in situ); 2 more
- SPARC (Secreted protein, acidic, cysteine-rich): (embryonic stage 13, RNA in situ); (embryonic stage 14, RNA in situ); 2 more
- bwa (brain washing): (embryonic stage 14, RNA in situ); (embryonic stage 13, RNA in situ); 2 more

Structure: embryonic/larval plasmatocyte
Hemocyte of the embryo and larva. Relatively large, irregularly shaped hemocyte (Brehelin, 1982). At the end of the third instar larval stage, plasmatocytes contains numerous inclusions, digitations and pinocytotic vesicles, well developed rough endoplasmic reticulum, Golgi apparatus and small lysosome-like bodies. By the end of the third instar period they also contain numerous phagosomes. Plasmatocytes represent 90-95% of all mature larval hemocytes. They function in the removal of dead cells and microbial pathogens.
Identifier: FBbt:00001685
Synonyms: macrophage; Pl; podocyte
Parent terms: is a embryonic/larval hemocyte; is a mesodermal derivative; is a plasmatocyte
